# glial cell fate commitment

Organism: Homo sapiens
Source: Harmonizome dataset GO Biological Process Annotations 2015
Set type: biological process

The process in which the developmental fate of a cell becomes restricted such that it will develop into a glial cell. (Gene Ontology, GO_0021781)

Genes (7):
SOX8, HES5, GCM1, TAL1, SOX2, SOX9, NRG1

Link: http://amigo.geneontology.org/amigo/term/GO:0021781
